Low-affinity nerve growth factor receptor (NGFR)
Therapeutic Target Database, successful target

Gene: NGFR
Synonyms: p75 ICD; Tumor necrosis factor receptor superfamily member 16; TNFRSF16; P75neurotrophin receptor (p75(NTR)); P75NTR; P75ICD; NGFreceptor; NGF-P75 receptor; NGF receptor; Lowaffinity neurotrophin receptor p75NTR; Low affinity neurotrophin receptor p75NTR; Gp80-LNGFR; CD271; 75kD-neurotrophin receptor
Class: Cytokine receptor
Function: Low affinity receptor which can bind to NGF, BDNF, NT-3, and NT-4. Can mediate cell survival as well as cell death of neural cells. Necessary for the circadian oscillation of the clock genes ARNTL/BMAL1, PER1, PER2 and NR1D1 in the suprachiasmatic nucleus (SCN) of the brain and in liver and of the genes involved in glucose and lipid metabolism in the liver. Plays a role in the regulation of the translocation of GLUT4 to the cell surface in adipocytes and skeletal muscle cells in response to insulin, probably by regulating RAB31 activity, and thereby contributes to the regulation of insulin-dependent glucose uptake.

Drugs by highest clinical status
Approved: Cenegermin (agonist)
Phase 3: Fulranumab (antagonist)
Phase 2: SPI-205 (modulator)
Phase 1/2: LM11A-31 (modulator); LM11A-31
Discontinued in Phase 3: Org-2766 (modulator)
Terminated: BU-4514N (modulator); ReN-1820 (inhibitor); CEP-427 (modulator)
Investigative: TDI-0059 (modulator); Nerve growth factor conjugated RAP peptide (modulator); ALD-901; CRB-0022; TDI-0033 (agonist); Axogenesis Factor-1 (modulator)
